microRNA set: Irs1
Species: Mus musculus
Database: miEAA, NPInter mature

microRNAs (12):
- mmu-miR-1298-5p
- mmu-miR-1952
- mmu-miR-200b-3p
- mmu-miR-200c-3p
- mmu-miR-216b-5p
- mmu-miR-298-5p
- mmu-miR-322-3p
- mmu-miR-369-3p
- mmu-miR-429-3p
- mmu-miR-453
- mmu-miR-466g
- mmu-miR-877-3p
